Organism: Homo sapiens
Source: ChEA3 tissue library, muscle
Content: genes co-expressed with the factor in samples of this tissue

Co-expressed genes (300):
CHD8, NSD1, MED12, WDR33, KDM3B, CHD4, MATR3, AFDN, CHD7, PUM1, RBM5, NUP133, KHNYN, TRRAP, HDAC6, MBTD1, CPSF6, CELF1, AMBRA1, POGK, ZNF740, DNMT3A, DIDO1, PRRC2B, SF3B1,
PFAS, MAML1, GTF3C1, SNRNP200, ZBTB34, POGZ, PAN2, ZBTB5, CNOT1, CTPS2, REPS1, NUCKS1, ZNF318, PATZ1, PTBP2, LIG3, CKAP5, MSH6, ACVR2B, PRPF8, ARHGEF11, GTF2I, SP1, DCAF16, FUBP1,
RBM26, KDM1A, CNTRL, RBBP4, ZNF704, SART3, RBFOX2, HUWE1, NSMCE4A, EHMT1, PNISR, NASP, SEMA6A, HEATR5B, MTMR4, ARID1A, STOX2, ZBTB10, ZSCAN25, XPO1, ZMYM2, NSD2, TOP2B, DDX17, USP22,
MEX3A, POLA1, ZNF33B, ZNF24, TCF20, POLE, IGSF3, GTF3C3, ZNF84, CHD6, ZMYM3, SF3B3, PPP6R3, CTDSPL2, ZNRF3, KAT6A, DHX30, PHIP, PDE6B, GARNL3, RBM12B, PLCG1, PBX2, ZNF711, NFRKB,
ISYNA1, WDR27, IGF2BP1, PTPRD, SIN3A, METTL16, MLLT10, N4BP2, PAXBP1, MAP3K1, ZNF638, SPSB4, IPO9, AARS2, UBR4, ZNF197, BCL9, QPRT, WASH5P, SIPA1L2, ZNF418, MTOR, DDX39B, CBX2, TCERG1,
MAML3, ARHGAP42, SMARCC1, AKAP8L, DENND11, THRAP3, ZNF436, DUSP16, SUDS3, NUP160, OSBPL9, PRKDC, CCNT2, ZNF496, MTF2, MTERF2, TRIM24, WDR6, SETD5, ILF3, QRICH1, ANKRD17, DCP2, MPHOSPH9, TRIM33,
ASXL1, FRMD4B, HNRNPU, HOOK1, LMNB1, PPP1R12B, KDM6A, TPR, SFSWAP, NUP155, KMT5B, TIA1, BAZ1B, KDM2B, TGIF2, BAZ2A, GTPBP1, PLEKHG4B, CDH3, HIC2, HIP1, PHKA2, MCM3, NCBP3, MSH2,
ALPK2, VANGL2, NSD3, ZNF74, SKIDA1, EMILIN2, ZNF644, LRBA, DIP2B, HNRNPH1, NONO, STRBP, ADNP, ZNF767P, TMEM125, ERBB4, SALL2, NUP107, SMARCA4, MGAT3, PRKCZ, XPO5, OBSL1, SCAF8, PNMA3,
ALMS1, ATXN7L3B, NOD1, BCOR, MTR, NR2C2, TMPO, MIB1, BCLAF1, MGA, TOP3A, SLF2, GSE1, FAM169A, PRR14L, ARL5B, ZNF12, ZC3H11A, EWSR1, NUMA1, EPB41, CEP57, KNTC1, LCORL, KIDINS220,
PPP1R13B, ZKSCAN8, BRD1, TUBB8B, ESRP2, PCF11, HACE1, DNAJC17, PDS5B, ZNF320, USP28, IREB2, CEP192, BTAF1, FGFR3, ZNF608, RNPC3, ZNF609, CLK2, LUC7L3, FBXO38, KDM5C, CUL9, MDC1, SON,
ZBTB40, STX16-NPEPL1, ELP1, VPS54, KIAA1958, LLGL2, BPTF, FOCAD, ANKHD1, ADGRL3, EP300, MKRN1, NINL, ZNF516, DENND6A, RBM15, DEPDC5, ZFYVE16, SDK2, ZNF606, MACROH2A2, CCDC8, GREB1, ZCCHC3, PRPF3,
TRO, AMT, NCOR1, ABCD4, PBRM1, DIP2A, PPP1R10, RPS6KA1, PHF8, SINHCAF, ZNF678, HNRNPDL, KLHL23, TCOF1, SIKE1, MARCHF7, DICER1, SETD2, GOLGA2P7, ARHGEF39, PROX1, SUGP2, ANKZF1, CREBZF, HECTD4

Transcription factor: SETDB1 (SET domain bifurcated histone lysine methyltransferase 1)
